GO term: positive regulation of dendrite development
Species: Danio rerio
Database: Gene Ontology annotations
Description: Any process that activates or increases the frequency, rate or extent of dendrite development.
Identifier: GO:1900006
Parent terms: is a positive regulation of neuron projection development; is a regulation of dendrite development; is a positive regulation of developmental process
Regulates: positively regulates dendrite development
Aspect: biological process
Evidence codes: IBA biological aspect of ancestor

Genes annotated directly (2):
- pacsin1a (protein kinase C and casein kinase substrate in neurons 1a): involved in, IBA
- pacsin1b (protein kinase C and casein kinase substrate in neurons 1b): involved in, IBA
